Organism: Homo sapiens
Source: Gene Ontology annotations
Aspect: molecular function
Evidence codes: EXP inferred from experiment; IBA biological aspect of ancestor; IDA direct assay; IEA electronic annotation; IMP mutant phenotype; ISS sequence or structural similarity; NAS non-traceable author statement

Genes annotated directly (2):
- DHFR: enables, IDA PMID:12096917; EXP PMID:15039552; EXP PMID:17569517; EXP PMID:19196009; 9 more
- DHFR2: enables, EXP PMID:21876184; IMP PMID:21876188; IEA; IBA

GO term: dihydrofolate reductase activity
Catalysis of the reaction: 5,6,7,8-tetrahydrofolate + NADP+ = 7,8-dihydrofolate + NADPH + H+.
Identifier: GO:0004146
Synonyms: dihydrofolate reduction
Parent terms: is a oxidoreductase activity, acting on the CH-NH group of donors, NAD or NADP as acceptor
